# atomoxetine

Organism: Rattus norvegicus
Source: DrugCentral

Targets (3):
- Slc6a4 (solute carrier family 6 member 4): pKi 7.37; transporter
- Slc6a2 (solute carrier family 6 member 2): pKi 8.4; transporter
- Slc6a3 (solute carrier family 6 member 3): pKi 5.85; transporter
